Organism: Homo sapiens
Source: Harmonizome
Gene-disease associations curated from genetic association studies

GCKR (type 2 diabetes; serum triacylglycerol ; ogtt-related insulinaemia; disease cluster belonging to disease group metabolic (Genetic Association Database))
VEGFA (albuminuria; diabetes mellitus, type 2; diabetic retinopathy;; disease cluster belonging to disease group unknown (Genetic Association Database))
CD14, HMGB1, LMAN1, TNF (sepsis; systemic inflammatory response syndrome; disease cluster belonging to disease group infection (Genetic Association Database))
APOE (coronary disease; coronary heart disease; dyslipidemias; disease cluster belonging to disease group cardiovascular (Genetic Association Database))
F2 (bilateral iliac vein thrombosis; disease cluster belonging to disease group cardiovascular (Genetic Association Database))
F5 (hypertension induced by pregnancy; hypertension, pregnancy-induced; pregnancy complications, hematologic; thrombophilia; venous thromboembolism; disease cluster belonging to disease group reproduction (Genetic Association Database))
APOE (beta thalassemia; beta-thalassemia; ventricular dysfunction, left; disease cluster belonging to disease group hematological (Genetic Association Database))
KRAS (adenocarcinoma; colonic polyps; colorectal neoplasms; disease cluster belonging to disease group cancer (Genetic Association Database))
APOE (apoplexy; cerebral hemorrhage; cerebral hemorrhages; ischemia; stroke; subarachnoid hemorrhage; disease cluster belonging to disease group cardiovascular (Genetic Association Database))
NFATC2 (type 2 diabetes; edema ; rosiglitazone; disease cluster belonging to disease group pharmacogenomic (Genetic Association Database))
FAS (htlv-i infections; leukemia, t-cell; disease cluster belonging to disease group cancer (Genetic Association Database))
GAS1, PTCH1 (proximal chromosome 9p to q and distal chromosome 9q; disease cluster belonging to disease group cancer (Genetic Association Database))
VDR (lung diseases; mycobacterium avium-intracellulare infection; mycobacterium infections; disease cluster belonging to disease group infection (Genetic Association Database))
LPIN1 (body weight; insulin resistance; lipodystrophy; disease cluster belonging to disease group metabolic (Genetic Association Database))
MTHFR, MTR, RFC1, SHMT1, TYMS (bone neoplasms; gastrointestinal diseases; hematologic diseases; kidney diseases; osteosarcoma; disease cluster belonging to disease group cancer (Genetic Association Database))
DIO2, PPARG (hypertension; insulin resistance; metabolic syndrome x; obesity; disease cluster belonging to disease group metabolic (Genetic Association Database))
HLA-B, HLA-DQB1, HLA-DRB1, IFNG, MTHFR, MTR (cervical intraepithelial neoplasia)
UGT1A1 (colorectal neoplasms; neoplasm metastasis; disease cluster belonging to disease group cancer (Genetic Association Database))
TNF (interleukin-1 beta (il-1 beta) synthesis capacity; disease cluster belonging to disease group immune (Genetic Association Database))
ERCC2, UGT1A1, XRCC3 (diarrhea; esophageal neoplasms; neutropenia; stomach neoplasms; disease cluster belonging to disease group cancer (Genetic Association Database))
LDLR (aortic diseases; calcinosis; fam hyperbetalipoproteinaemia; hyperlipoproteinemia type ii; disease cluster belonging to disease group cardiovascular (Genetic Association Database))
IL1RN, NOD2, TNF (chronic ulcerative colitis; colitis, ulcerative; postoperative complications; pouchitis; disease cluster belonging to disease group immune (Genetic Association Database))
ADIPOQ (hyperandrogenism; hyperinsulinism; insulin resistance; polycystic ovarian syndrome; polycystic ovary syndrome; disease cluster belonging to disease group metabolic (Genetic Association Database))
TP53 (herpes simplex; herpes simplex infections; postoperative complications; roseolovirus infections; disease cluster belonging to disease group infection (Genetic Association Database))
ACE (obesity; alzheimer's disease; disease cluster belonging to disease group metabolic (Genetic Association Database))
MLH1, MSH2, MSH6, MUTYH (colorectal neoplasms, hereditary nonpolyposis)
GNB3, IRS1 (insulin resistance; metabolic syndrome x; polycystic ovarian syndrome; polycystic ovary syndrome; disease cluster belonging to disease group metabolic (Genetic Association Database))
MC4R (obesity; energy expenditure; disease cluster belonging to disease group metabolic (Genetic Association Database))
GNAS, IL6, MBL2, MMP1, TGFB1, TNF (prosthesis failure)
SPINK1 (idiopathic chronic pancreatitis; disease cluster belonging to disease group immune (Genetic Association Database))

Collection: GAD Gene-Disease Associations
